Organism: Sus scrofa
Source: Gene Ontology annotations
Aspect: biological process
Evidence codes: IEA electronic annotation

Genes annotated directly (1):
- MRM3: involved in, IEA

GO term: rRNA 2'-O-methylation
The addition of a methyl group to the 2'-oxygen atom of a nucleotide residue in an rRNA molecule during ribosome biogenesis.
Identifier: GO:0000451
Parent terms: is a rRNA methylation
